Organism: Caenorhabditis elegans
Source: WormBase phenotype annotations

Genes whose perturbation gives this phenotype (3):
- che-1 (C2H2-type domain-containing protein;Transcription factor che-1): (allele) WBPaper00033467
- gcy-22 (Receptor-type guanylate cyclase gcy-22): (allele) WBPaper00033467
- gcy-4 (Receptor-type guanylate cyclase gcy-4): (allele) WBPaper00033467

Phenotype: iodide chemotaxis defective
Animals fail to exhibit the same taxis behavior as control animals in response to iodide. In C. elegans, this is characterized by the failure to move towards iodide.
Identifier: WBPhenotype:0001056
Parent terms: is a anion positive chemotaxis defective; is a iodide chemotaxis variant
